# listeriosis

Organism: Mus musculus
Source: Alliance of Genome Resources disease annotations
Evidence codes: IEA electronic annotation

A primary bacterial infectious disease that results in infection, has material basis in Listeria monocytogenes, which is transmitted by ingestion of contaminated food or raw milk or transmitted by congenital method. Ingestion of Listeria by pregnant women has symptom nausea, has symptom vomiting, has symptom diarrhea, has symptom fever, has symptom malaise, has symptom back pain, and has symptom headache. Maternal infection with Listeria can result in chorioamnionitis, premature labor, spontaneous abortion, or stillbirth.

Associated genes (2):
- Il15 (interleukin 15): marker via orthology, IEA based on Il15 (Rno)
- Il1rn (interleukin 1 receptor antagonist): implicated via orthology, IEA based on IL1RN (Hsa)

Identifier: DOID:11573
Synonyms: infection by listeria monocytogenes; Listeria Infection; Listeria Infections; Listerioses
Parent terms: is a primary bacterial infectious disease; is a Gram-Positive Bacterial Infections
